# Hypoplastic left heart syndrome

Organism: Homo sapiens
Source: Enrichr library Rare Diseases GeneRIF ARCHS4 Predictions
Set type: genes associated with a disease
Resource: https://www.ncbi.nlm.nih.gov/gene/about-generif

Genes (199):
ABLIM1, AC013461.1, ACTN2, ADCY5, ADCY6, ADPRHL1, ALPK2, ALPK3, ANKRD1, ARHGAP31, ARHGEF11, ARHGEF17, ATP2A2, ATP2B4, BCL3, C14orf180, C1QTNF1, CACNA1C, CASQ2, CCDC141, CD81, CDC42BPB, CGNL1, CHRM2, CKMT2,
CMYA5, CNN1, COL18A1, COL4A2, CRIP2, CSDC2, CSRP3, CTNNA3, DCHS1, DENND5A, DOCK6, ECE1, EHD1, EHD4, ENG, EPAS1, FABP3, FHL2, FHOD3, FMNL3, GATA4, GATA6, GJA3, GSN, H6PD,
HAND2, HCN4, HEG1, HHATL, HRC, HSPB3, HSPB6, HSPB7, HSPG2, ITGA7, ITGB1BP2, JCAD, JPH2, KANK2, KIF13A, KIF1C, KLHL31, LAMA2, LAMB2, LAMC1, LAMP1, LDB3, LIMS2, LMOD2, LRP1,
LRRC10, LRRC32, MAP4, MAPKAPK2, MCAM, MEF2A, MFN2, MLIP, MMP15, MRAS, MYBPC3, MYH6, MYH7, MYH9, MYL3, MYL4, MYL7, MYL9, MYLK3, MYO18A, MYO18B, MYO9B, MYOCD, MYOM1, MYOM2,
MYOZ2, MYZAP, NCOR2, NEBL, NEXN, NFE2L1, NID1, NID2, NKX2-5, NMRK2, NPPA, NPY6RP, NUCB1, OBSCN, OGDH, PALLD, PALM2AKAP2, PDE4DIP, PDGFB, PDLIM5, PFKFB3, PGM5, PHLDB1, PKP2, PLEKHM2,
PLN, PLXND1, POPDC1, POPDC2, PPP1R12B, PPP1R12C, PRKACA, PRSS42P, PRSS44P, PTP4A3, PTPRM, PXDC1, PXDNL, RAPGEF1, RBM24, RHOQ, RP11-415I12.2, RPS6KA2, RYR2, SAMD4A, SASH1, SBNO2, SCN5A, SH3RF2, SKI,
SLC12A4, SLC25A4, SLC27A6, SLC41A1, SLC4A3, SLC8A1, SMAD6, SMPX, SMTN, SMYD1, SNTA1, SORBS1, SORBS2, SPEG, SPHKAP, SPSB1, SPTBN1, SRL, STYXL2, SVIL, SYNPO, SYNPO2L, TANC1, TAOK2, TBC1D2B,
TBX20, TBX5, TCAP, TECRL, TLN1, TMEM127, TNIP1, TNNC1, TNNI3, TNNI3K, TNNT2, TNS1, TNS2, TOM1L2, TPCN1, TPM1, TRIP10, TSPAN9, TTN, UNC45B, VWF, XIRP1, ZBTB47, ZCCHC24
